AIDS-Related Opportunistic Infections
Rattus norvegicus, Rat Genome Database disease ontology annotations

Opportunistic infections found in patients who test positive for human immunodeficiency virus (HIV). The most common include PNEUMOCYSTIS PNEUMONIA, Kaposi's sarcoma, cryptosporidiosis, herpes simplex, toxoplasmosis, cryptococcosis, and infections with Mycobacterium avium complex, Microsporidium, and Cytomegalovirus.

Identifier: DOID:9000571
Synonyms: AIDS-Related Opportunistic Infection; HIV-Related Opportunistic Infection; HIV Related Opportunistic Infections
Parent terms: is a acquired immunodeficiency syndrome; is a Opportunistic Infections
Child terms with annotated genes: AIDS-Related Kaposi Sarcoma (1)
Evidence codes: ISO sequence orthology

Genes annotated directly (2):
- Tnfrsf8 (TNF receptor superfamily member 8): ISO from CTD PMID:9379333
- Cd4 (Cd4 molecule): ISO from CTD PMID:9546790

Further genes annotated to more specific terms (1):
Bcl2
